microRNA set: N-acetylneuraminate biosynthetic process (GO:0046380)
Species: Homo sapiens
Database: miEAA, GO Annotations indirect mature

microRNAs (23):
hsa-miR-1827 hsa-miR-1910-3p hsa-miR-218-5p hsa-miR-2467-3p hsa-miR-3612 hsa-miR-3664-3p hsa-miR-3670 hsa-miR-377-5p hsa-miR-3934-3p hsa-miR-4257 hsa-miR-4433a-3p hsa-miR-4537 hsa-miR-455-3p hsa-miR-4659a-5p hsa-miR-4659b-5p hsa-miR-4695-5p hsa-miR-4768-3p hsa-miR-6086 hsa-miR-6499-3p hsa-miR-650 hsa-miR-6511a-5p hsa-miR-6516-5p hsa-miR-6854-5p
